GO term: cysteine-type endopeptidase inhibitor activity
Species: Pseudomonas aeruginosa PAO1
Database: Gene Ontology annotations
Description: Binds to and stops, prevents or reduces the activity of a cysteine-type endopeptidase.
Identifier: GO:0004869
Parent terms: is a endopeptidase inhibitor activity
Aspect: molecular function
Evidence codes: IBA biological aspect of ancestor

Genes annotated directly (1):
- icp (inhibitor of cysteine peptidase): enables, IBA
